Organism: Homo sapiens
Source: Enrichr library UK Biobank GWAS v1
Set type: genes mapped to variants associated with a trait
Resource: https://www.ukbiobank.ac.uk/tag/gwas/

Genes (479):
AAGAB, ABI2, ABLIM3, ACAN, ACMSD, ADAMTS10, ADAMTS17, ADAMTS19, ADAMTS6, ADAMTSL3, ADAMTSL4, ADCY3, ADD1, ADGRG6, ADPGK, AFF3, AHI1, AIF1, ALDH3B2, ALX1, AMZ1, ANAPC4, ANK3, ANKRD50, ANKRD9,
AOC1, AOPEP, AP3B1, APEH, APOC1, ARFGEF2, ARL17B, ARMS2, ARPC2, ARRDC5, ASPRV1, ASPSCR1, ASTN2, ATAD2B, ATF6B, ATP5MC1, ATP5MC2, AXIN1, AXIN2, BAG6, BBS1, BCKDHB, BHLHE22, BLTP3A, BMF,
BNC1, BNC2, BOK, BRAF, BRD4, C1QL1, C6orf15, C8orf34, CABLES1, CALCRL, CAMLG, CAPRIN2, CARMIL1, CATSPER1, CBX1, CCDC171, CCDC91, CCHCR1, CCN2, CCN3, CCND2, CD34, CD82, CDC123, CDC14B,
CDC42BPA, CDK6, CELF4, CENPW, CEP120, CFAP119, CFAP61, CHCHD7, CHD8, CITED2, CLIC6, CMIP, CNKSR1, CNNM2, COL11A1, COL5A2, COL9A2, COPG1, COX5B, CPE, CRHR1, CRIM1, CSHL1, CUL9, CXCR4,
CXXC5, CYP19A1, CYP1A1, DACH1, DARS1, DAZAP1, DCBLD2, DCC, DEDD2, DENND2A, DIPK1B, DIS3L2, DLC1, DLEU7, DLG1, DLK1, DNAJC27, DNASE1, DNM3, DOK7, DSE, EBF1, EFEMP1, EN1, ENPP2,
ENSA, EPB41L2, ERC1, ERGIC2, ESR1, ESRRA, ESS2, EYA2, EYA4, F2, FAF1, FAM124B, FAM13A, FAM234B, FBLN2, FBXL20, FBXO4, FCSK, FER, FGF18, FGFR1, FLNB, FLT1, FMNL3, FNDC3B,
FOXP1, FREM1, GABPB2, GADD45G, GARNL3, GCK, GDF5, GHR, GHSR, GLUD2, GNA12, GNS, GOLGA6D, GPC3, GPC5, GPR173, GSDMC, GTF2H5, H2AC12, H2BC11, H4C3, H6PD, HAND2, HDAC9, HECTD3,
HFE, HHIP, HLA-A, HLA-DQA1, HLA-DRA, HLX, HMCES, HMGA1, HMGA2, HMGN2, HORMAD2, HOXA10, HRH4, HTRA1, HYKK, ICA1L, IFT70B, IGF1R, IGF2, IGF2BP2, IGF2BP3, IL17RC, ILF3, IMPG1, INPP5B,
IRS1, ITIH6, ITM2A, ITSN2, JADE2, JAG1, JARID2, KANSL1, KANSL3, KCNQ1, KDM2A, KDM4B, KIAA1614, KIF1A, KLF11, KLHL29, L3MBTL3, LAMA2, LAMB2, LCORL, LEKR1, LHX3, LIMD2, LIN28B, LINC01550,
LINGO2, LMCD1, LOXL1, LPAR1, LRMDA, LRP5, LRRC37A3, LTBP4, LYZL1, MAB21L4, MAD1L1, MAP2K2, MAP3K1, MAP3K3, MBOAT2, MDFIC, MDM4, MECOM, MED13L, MEF2C, MFAP2, MGA, MGAT4A, MN1, MPPED2,
MRAS, MRC2, MSL1, MSRB3, MTCH2, MTCL1, MTMR11, MUC22, MYADML2, MYO9A, MYOF, NBL1, NCOA6, NCOR1, NDUFS4, NFATC4, NFE2L2, NMBR, NMUR1, NOA1, NOTUM, NOX4, NPNT, NR4A2, NR5A2,
NSD1, NSF, NUMB, NUP160, NXF2B, NXF5, OR14J1, OR4B1, OTUD4, PABIR2, PABPC4L, PAH, PALM2AKAP2, PAPPA, PAPPA2, PCBP1, PCDHAC2, PCGF5, PCLO, PCSK5, PDE11A, PDE3A, PDE3B, PDE5A, PDE7B,
PEX2, PFKFB4, PHLDB1, PIEZO1, PIK3R1, PIP4K2B, PIP5K1A, PITX1, PKDCC, PLAC1, PLCD3, PLCE1, PMCH, POU1F1, POU3F4, POU6F2, PPARD, PPIF, PPIL6, PPP6R3, PRDM11, PRICKLE2, PRKCA, PRKG2, PRL,
PSTPIP1, PTCH1, PTPDC1, PTPN9, PXMP4, QSOX2, R3HDM1, RAB28, RAB3IL1, RAB40AL, RAD51B, RALGPS2, RAPGEF2, RDH14, RDH16, RFT1, RFX6, RHOC, RIN3, RNF144B, RNF32-DT, ROM1, ROR2, RORC, RPS29,
RRAS2, RREB1, RRP15, RSPO3, RSRC1, RSRC2, RTL3, RYBP, SATB2, SCAND3, SCAPER, SCMH1, SEC24C, SERPINA1, SERPINE1, SERPINF1, SESN3, SH3GL3, SH3KBP1, SHBG, SHOX2, SHROOM3, SIK3, SIM2, SIX1,
SKI, SLC12A2, SLC1A7, SLC25A21-AS1, SLC30A10, SLC35D2, SLC38A2, SLC45A4, SLC7A1, SLF2, SMARCA2, SMLR1, SMURF2, SNX2, SOCS2, SOCS5, SPATA33, SPTBN2, SRPX, SSC5D, ST3GAL1, STAU1, STC2, STOML1, STT3A,
SUCLG2, SURF4, SURF6, SUSD5, SUZ12, SYN3, SYT17, TANK, TASL, TBXAS1, TCF4, TCP11L1, TENM4, TENT5A, TES, TET1, TET2, TGFB2, THBS2, THRAP3, TLE1, TLK1, TMED7, TMEM114, TMEM178B,
TMEM38B, TP53, TRA2A, TRH, TRHR, TRIB1, TRIM13, TRIM27, TRIM46, TRIM71, TRMT11, TSPAN3, TSPAN6, TSPAN9, TTC39A, TULP4, UBP1, UQCC2, UQCRFS1, USP14, UTP25, UTRN, UVSSA, VMAC, VPS13C,
VPS45, VRTN, WDR38, WHAMM, WNT3, WNT4, WNT7A, WSCD2, WWC2, WWOX, WWP2, XIAP, XRN2, YWHAH, ZBTB38, ZFAT, ZFP1, ZGPAT, ZKSCAN8, ZNF184, ZNF219, ZNF341, ZNF438, ZNF462, ZNF628,
ZNF629, ZNF638, ZNF678, ZNF827

Gene set: Forced vital capacity 3062 raw
